Set: hsa-miR-4704-5p
Species: Homo sapiens
Database: Enrichr library TargetScan microRNA 2017
Set type: predicted targets of a microRNA
Resource: http://www.targetscan.org/

Genes (1867):
CCDC3, LRAT, CCDC167, S1PR2, RASSF6, SPC25, KL, ELK4, TSPAN3, PCDHGA7, SDE2, SPOCD1, SEMA3D, SOS1, ID4, SGPP2, PMPCB, VLDLR, INMT, HSP90AB1, RAB9B, DPY19L3, GATC, MTRNR2L4, SLC38A2,
IQGAP1, ATM, RBM5, EDEM3, APLNR, NAMPT, BAAT, TATDN3, RTP1, PCDHGB3, BTBD1, ARL5A, ATF6B, ARFIP1, KLHL28, RAB35, BAALC, ARID5B, SPTB, ZNF543, IGSF10, PODXL, SIRPB1, AZIN1, MBLAC2,
C3orf18, DDX3X, ENTPD7, ACTL6A, GTF2H2, TMEM26, ARSD, FZD10, USP25, GJA3, RND2, HLA-E, PUM2, TMEM64, UFL1, RAB12, RAD23B, UQCRB, BLTP3B, PTPRZ1, MC2R, H2BC21, ZNF682, ITSN2, PGBD3,
FAM181B, MSANTD3-TMEFF1, BIRC2, CNEP1R1, LONRF2, SCG5, NRG4, CALN1, FAF2, MOB4, PTPRS, ZYG11B, PDE4DIP, RFX4, ACOT4, SLC30A10, PISD, PTGER2, ETS1, CADM1, MRPS27, CYP4F2, PIP4P2, HEATR5A, IFNGR1,
SLC30A1, ZFYVE16, SLC39A3, FMO5, RTL10, PACRGL, NFE2L1, SDC2, JMY, ST6GALNAC3, GLE1, UBXN2B, CRNKL1, RUNX2, AMOTL1, MTPAP, OTUD4, HOOK3, PPARD, ACVR2B, SEC31A, GTF2H2C, GRIN2A, B3GNT2, ZFHX4,
ARL17A, STXBP5, MAP1A, TES, NHLRC3, GXYLT1, PTGER3, PLEKHM3, BACH2, INTS6, IFNA1, RNF11, CNGB3, CNBP, NAA38, MSR1, SLCO1B1, WDR1, NPFFR2, MED17, EIF1AX, KLHL24, FBXO9, FAM169BP, KANSL3,
NONO, APOLD1, TLL2, ADNP2, SH3TC2, ARNT2, PLCXD3, TNFSF15, IDS, LRRC10, TMEM131L, DENND1B, BDNF, CHIC1, HPCAL4, MYO6, SLC16A14, RO60, SMARCA2, RFX1, SRL, EEF1A1, PRR14L, NR3C1, FZD4,
TBC1D15, ATG4B, CAND2, UBE4A, PCDHGA3, MAFG, SPRY4, NSUN2, PLCL1, ENTHD1, HNRNPUL2, SLC15A4, NDE1, SEMA7A, ST6GAL1, PDLIM2, TGFBR1, ZBTB39, PCDHGB4, PDE4D, CD109, CHST3, EPHA5, FMNL3, GNPDA1,
RRM2B, CBX2, MET, TMF1, SCN1A, CREG2, AXIN2, DNAJC25, AGO4, RTL6, SUB1, TSC22D1, CACNA2D2, LYRM9, COX15, ICA1L, TXNL1, RHPN2, PDPR, YWHAG, SLC2A10, ZNF77, MPC2, MFAP3, CCSAP,
PGM2L1, LONP2, NPLOC4, PTPN14, ZNF423, JMJD1C, PM20D1, KRAS, MRTFB, PHKA1, PPP1CB, SCRN1, KPNA6, SLAMF7, ZFP91, SLC4A4, POU2F1, HSPB8, AVPR1B, SNHG28, TRA2B, ZNF90, LINC02693, KCNH1, VAT1,
PSMB7, SLC15A5, GRIP1, ATF7, GLRA2, NCEH1, EIF5B, IGF1, S1PR3, FANCF, ATP6V1A, OLFM1, CTSV, PHF14, ZNF708, AMMECR1, CCDC25, FAM8A1, CAVIN2, ATP6V0B, DPYSL2, ZBTB11, CAB39, FUBP3, TOX4,
NEK7, C18orf63, RCOR1, RNF32, CX3CL1, PRMT2, RNF125, FRS2, WNT3A, PKNOX1, RAD51, GNA15, CYCS, MAST4, RHOBTB1, TCAIM, PMAIP1, SLC35F6, DCAF15, NAIF1, FAM107B, OPN3, MAP2K4, DNAJC11, VSTM4,
USP53, SOX9, HRNR, SHOX2, ZNF565, RFX5, XPO7, PNPLA3, HARS2, NFIA, FGL2, DCP2, ZNF552, IDO2, MPP7, NUDCD3, PCDHGA4, ANKRD50, ZBTB44, SNRK, PLXNC1, B4GALT7, RPP30, ARPP19, SMAD9,
TMTC1, MAGI2, MRO, GPRC5B, RFWD3, MBNL1, KAT6B, RLIM, SMCHD1, ELMOD2, PKDREJ, SCN2B, SERAC1, ANKRD44, RBFA, STAT3, C22orf46P, TBC1D9, UGT3A1, NPNT, CAMK2D, GPSM2, RAB22A, TMEM135, GPAM,
PLAC1, VGLL3, AGR2, TSPYL5, C14orf119, SERINC1, VAMP4, EP400, ARMH4, MAGEB2, HHLA1, MRGBP, ZNF776, CREBZF, CMC4, ERN1, TRPM7, USF3, PSMG1, BCL11A, CNOT6L, CPPED1, CENPN, PRG4, ZNF251,
ING1, APAF1, EFNB3, BBS12, NDC1, DDX3Y, CD99L2, ASPM, NEMP2, SNX30, HYCC1, SPRED1, LYPD6, ZEB2, ANKRD40, SENP2, TAF1A, FAM110C, FCHO2, ARL4A, GLI3, ARHGAP5, DNASE1L1, TMPRSS11BNL, HMGB3,
P4HA1, AIDA, CEP63, MFHAS1, IFT54, LDLRAD4, ZDHHC17, FASTKD2, ADAMTS14, NSL1, IPCEF1, CD58, INPP5K, ALG13, PLA2G5, TRPM6, C2orf68, TPD52, ZFHX3, MYO9B, CEP162, UNC5C, EIF1, GABBR2, TNNI3K,
SPTY2D1, UBE2D3, RNF41, CHD7, HDAC2, TIFA, PTCD3, OPRM1, DEPDC1B, CTDSP1, ARHGEF9, FECH, ZNF589, ADAMTS5, SIAE, TET2, NCOA4, SYN3, ALDH8A1, PRPF40A, UBQLN1, ALG10B, NCAM1, TAB2, HABP4,
PRSS12, ZNF260, BMP8A, TSPYL1, PCDHGB2, SLC16A9, UGT2A2, PTBP2, SYVN1, MS4A6A, DENND10, RBMXL1, VPS13C, UTP23, CEBPG, CTR9, RAB27B, LIN54, SELENOI, ZFAND1, RNF149, GATM, RASSF2, YARS2, ZNF443,
PNRC2, SHISAL1, SEC14L1, RAB2B, RGS16, ST13, DMAC1, CCNO, CHMP4A, SNCA, MAP3K15, WIPF1, ADAM22, NR2C1, EAF1, WBP2NL, TENT4B, ZNF468, APPL1, TSC22D3, IKZF2, DPY19L4, LURAP1L, BAGE5, EVA1A,
SAMD9, EPHA8, ZNF470, SKA1, PLXDC1, L3MBTL3, MKX, HES6, NWD1, TNRC6A, CIT, GABPA, GDF11, ELAVL1, POP1, MTMR9, THSD7A, SPIRE1, PDCD6IP, ZNF214, MLST8, ENDOD1, HIF1AN, ZPBP2, PCDH19,
METTL13, MCL1, VCAM1, OR2L2, LRRC58, TARS1, CCR6, ZSCAN22, MACROH2A1, PAQR3, IFT80, LEPROT, PCDHGC4, RPAP2, TRAF6, CYP1A2, OPA3, PLEKHA5, ASB1, SLC5A3, C6orf89, FUBP1, HECTD1, ANKRD18A, DSC1,
COL4A3, SEC24A, CADM2, DCAF10, TRIM5, PGAP1, TIGAR, TPR, ZNF704, PTGFR, ZNF497, FIGNL1, SNX27, SRSF1, DCAF5, TMEM86A, TM4SF1, CCDC68, MAPT, DEPTOR, VCAN, SAMD12, ENPP6, FAM133A, ZNF587,
NOVA1, RAD18, ZKSCAN3, CEP104, ATP6V1E2, RYBP, ACSL6, PRORP, TLL1, TMEFF1, OSBPL3, HSPA12A, ZC3H12C, MMAA, EN2, ZDHHC9, PCDHGC3, UNKL, LRCH2, NEURL1, SSTR2, UTP25, RBM15B, RPS23, ITIH5,
RIC8B, MICU1, TCF24, RAP2A, MYOZ3, CLTC, TMEM196, RBM39, NBPF3, TM9SF3, CANX, ZNF445, NIPAL2, ITK, IVD, GNG4, EIF4G2, NXPE3, DNAL1, FBXL20, PABIR3, PTP4A2, NR5A2, SREK1IP1, CREBRF,
EDEM1, CPOX, SNX31, SERPINB13, SH2D5, DDR1, PEX2, CMTM6, CHL1, SPRY2, SPIN1, ERCC4, CDY1B, CNN3, AHR, RGPD1, GALNT7, TMEM79, RMND5A, ZNF185, NDFIP1, RIMBP2, KLRD1, MFF, WNK3,
MRTFA, USP31, CCDC191, VANGL1, PEG10, PREPL, CTSC, LRRK2, GOPC, ZNHIT6, FBXO48, PRKCE, DLGAP2, NSD1, MAP3K13, CDH6, TSHZ3, NCBP3, SIKE1, PRKAA1, SLC13A1, KIF21B, STEAP4, LRRC42, LZTFL1,
ZNF264, IGSF1, SRPRB, ATP1B1, FASTKD3, EIF4E, ATXN7L3B, ASB7, MCM10, TNPO1, ARHGAP29, KLF7, SLFN13, ZFYVE27, FNDC3B, RCHY1, PEX5L, MYLK, MAL2, PARVA, WIPI1, PCDHGA6, ZNF737, ZNF831, GFOD1,
RABGAP1, KCTD20, NUCKS1, RBMX, CFAP263, MMGT1, CAND1, DBX2, AMIGO2, AJUBA, MTRNR2L5, CCND1, KDM4C, TM7SF3, KIAA1671, PHF21A, KMT2A, HSBP1, COL24A1, WDR33, PPARGC1A, ZFAND5, APOOL, DPP8, INA,
DPY19L1, ZNF70, SSH1, HELZ, RND3, CHM, DRC8, UBR1, TRIQK, YY2, STIMATE, AKTIP, AP1G1, SEMA4F, PLAAT5, SOX6, ZNF211, SLITRK4, FUT9, RALGAPB, C2orf69, SNX6, CXCL17, SMCR8, ATP6V0A1,
AMD1, GPLD1, NUP50, PITHD1, ZNF681, ZNF696, FPGT, LPP, HEBP2, MUC7, SLC7A14, ARHGEF38, CRMP1, PCYOX1, CXADR, CCL2, FBXO32, TM2D1, ST8SIA1, TMED7, DDX18, SLC25A46, THEMIS, SBNO1, TRANK1,
KDM7A, HSF2, SERINC5, TMOD2, KPNA7, PARP11, TENT5A, PRTG, ANKIB1, GAS2, MED9, ZNF397, DAGLA, DLD, WNT4, ZNF250, SPMIP4, MTX3, AKAP7, ATP10B, GAN, MKRN2, TSPOAP1, MIPOL1, ACTN2,
FAM117B, NFAT5, NKAIN2, LAGE3, PCDH11Y, CERS6, ZNF772, KDM3A, HAUS6, CLLU1, ZNF33B, SYNJ1, MTCL3, TRMT9B, RGPD8, BPTF, CAVIN4, LINC02694, UBE2K, RHO, PPIP5K2, RSBN1L, DSG1, SYNPO2, ANKRD34C,
BRIX1, TNFRSF19, PECAM1, MPZL1, CLEC2L, MAU2, ZNF436, CUL3, INO80D, PSD3, DCK, DYNLT3, CACNA1C, SLC25A31, UBL3, PROS1, ZNF322, MAGEA8, RAD51D, PCDHB12, ATF1, BLOC1S6, TXLNG, POM121, PHF20L1,
PWWP2A, NOL9, CLXN, KCNK10, NUP58, AP4E1, TMEM185B, RSRC1, SYNJ2BP-COX16, PBX3, COLGALT2, ADGRE2, SH2D1A, MRAP2, MORF4L1, SCAI, GOLM1, ZSWIM5, EPC2, IL15, LMNB1, ZXDB, NSFL1C, SALL3, CCNT2,
DCAF16, RASL10B, DTWD2, SYNGR2, WWC2, EREG, GPR155, CYSLTR2, APLP2, ALKAL2, HTR3A, DOCK4, YKT6, RBBP4, PUM1, SORBS1, TVP23A, TMCC2, ZBED4, RALGPS2, ISOC1, QKI, LINC02902, TMEM167A, MFAP4,
ZNF529, CSMD1, ZSCAN23, PTCH1, CEP85L, PRKAA2, SLITRK2, AAK1, RGPD5, IPO5, HNRNPA3, TIMM13, RNF38, KLLN, ABCA5, LHFPL1, RBMS1, ADNP, IGDCC4, HEPHL1, LRRTM2, USP12, DOK5, RGMB, EFHC2,
H3-3B, STRADB, FANCA, HPS3, MED13L, ZIC1, PCDH11X, FZD1, PPM1B, LAMP2, SEC22B, ATP5MC3, TSPYL4, ERAP1, SLITRK3, PCDH8, GNB5, SORT1, ZFAND4, WWP1, ARMC8, SF3A1, CLMN, RBMS2, DACT2,
SGMS2, PCDHGA11, TTC39A, NUDT19, RPL28, ZNF230, SLA, DNAJC6, HAS3, SH3PXD2A, TTC14, TMEM98, RASGRP1, PRDM10, DIPK2B, ZNF385B, LPGAT1, CLRN1, GLO1, DPH6, RNF4, MIB1, INTS2, SHE, CCDC172,
KRCC1, PCMTD1, MCTS1, UNC80, RAB10, RAD21, SNAP91, KCNAB1, ZEB1, FAM168B, PML, UBASH3B, GNA12, ZNF8, CLDN2, CARHSP1, FMNL2, WDR5B, NOL4, VMA21, MCTP1, GALM, ANKRD52, DDHD2, ALS2CL,
PPIC, CWC25, TBC1D30, GCM1, LRP6, TACR3, CTTNBP2NL, TRIM56, LMLN, ZFP90, TNFSF10, DAZAP2, TMEM245, IL6ST, DIAPH2, AGPS, SPPL3, RIMKLA, OOSP2, PAK6, PCDHGC5, ZNF320, GRAMD2A, DUSP16, C22orf39,
CDKN1A, ZNF652, SLC25A27, LIFR, SORCS2, TIPARP, ZC3H7A, ZNF287, MSL2, CPLX2, SLC24A3, SLC25A53, GCSH, KRTAP4-9, PRRC2B, FRMD3, PDCD2, NUFIP1, PHF5A, MRE11, NKAPD1, TANC2, TCAF1, DCLK1, PCDHGB1,
CNOT7, DHX33, PHACTR2, GNPTG, NIPAL3, GCLM, N4BP1, NKTR, CKAP5, CNTLN, DGCR8, SPIN3, ZMIZ2, ITGB8, SREK1, XBP1, TBC1D8, ANO5, TMEM250, SEC61A2, DESI1, LEFTY1, CNTN5, TENT5C, CACNA1E,
SACK1H, PHIP, SEPSECS, ACADVL, MAP9, PAN2, AGA, CFAP97, PPFIA2, DZIP1, TADA1, MBD4, RPRD1B, RGR, DNAJB6, FAT3, CLTRN, CTXN2, NCKAP5, PKP4, FAM20B, FHAD1, MAPK9, ACSS3, ST8SIA3,
STX12, LRATD2, PHLPP2, LRRC7, IL1RAP, SASS6, PRICKLE1, FXR1, TSC22D2, SHCBP1, TSTD2, MON2, NCBP1, KCTD10, ALDH5A1, TMEM165, HBS1L, ZNF93, GATAD2B, PPP3R2, FKBP9, C3orf52, PATE3, CD1D, ENAH,
NKRF, AMT, BEND4, TP53INP2, G2E3, HECA, GCC2, SLC5A12, PHF23, ZNF169, ZBTB8A, EXTL3, IRAK4, UGT2A3, SYNCRIP, AP3B1, ZNF420, CYB5B, USP6NL, PEG3, FOXN2, CAPN2, NSF, CLK2, FRYL,
AFF1, KLF12, WSCD2, NR1D2, LGSN, NUDT4, LAMC1, ATL2, CSTPP1, FSD1L, G3BP2, RAB5B, CNOT4, CST9L, MKRN3, PCDHGA12, PLEK, EPHA3, RBM33, PGBD2, TIAM1, ITGB1BP1, MS4A7, IQCH, TTC8,
ASIC1, TENT4A, KCNK5, ZNF253, TAOK1, STEAP2, MSL1, FANCC, GSC, LNX1, DOT1L, DCAF12L1, ZBTB34, ZC3H7B, TASOR, CD44, CRPPA, TANGO6, ZNF22, WDFY3, MXI1, ZFR, APLP1, RAB3IP, AK3,
MBTD1, THAP2, TK2, TCEA1, MRPL35, ACSS1, LNPK, FRMD4B, FGF7, EDNRA, TRHDE, RAB11A, MACIR, JCHAIN, PAFAH1B1, SOCS5, GLYATL3, GGA2, STXBP4, CHST15, STC1, CBLL1, C1orf21, DST, PAG1,
GINS1, EPB41L4B, PLAG1, CYP4F3, SPON1, GRIK3, ZNF695, TPM3, CACNB3, BMP6, GPAT4, MLXIP, AMBN, SFRP1, PCDHGA5, ESRRB, GPR17, HIPK3, TOMM22, SPP1, HNRNPK, TEAD1, TFCP2L1, SRPK2, KNCN,
SLC26A7, TMEM181, NDNF, GPR180, TULP4, ACVR1C, FLRT3, SHROOM4, WDR35, SORBS2, AARD, PDE3B, NKX2-4, PCDHGA2, PCDH17, GPX8, PDK4, KPNA4, PDE12, DENND4C, SLC6A1, GPC5, AVEN, FREM2, STING1,
KLHL23, GSPT1, GTF2H5, PACRG, PHC3, SLC17A8, RNF115, PRKAR2B, VPS41, POLI, N4BP2L1, XPNPEP3, DCTN4, IMPG2, FMN1, EBAG9, SESTD1, DIPK1C, ATPAF1, ATG14, PAQR8, GAREM2, ARPP21, PRDX3, SOX21,
SLC30A2, HMGA2, CCNJ, ZDHHC2, KCNJ11, ODF2, NHLRC2, ZNF605, NIN, PPM1A, DPH3, AUH, AP3M2, SHPRH, TRERF1, CASK, CHRNG, SLTM, DENND5B, SCN3A, MACC1, METTL16, PANK1, CHMP1A, BCL2L11,
ZNF106, TRPS1, TRIM13, RRP1B, IPO9, MAST3, LARP1B, CCDC9B, EGR2, MYLK3, NAA30, MAP10, UNC5D, KCNK1, ENOSF1, CREBBP, TBC1D12, ESCO2, MKRN1, IFRD1, BET1, PCDHGB5, MARK1, PGM2, RB1CC1,
LRRC15, ZNF84, C21orf91, SYN2, MTDH, SASH1, SESN3, AFAP1, VPS13A, NAT9, UBE2H, ACVR2A, RIMOC1, TSHZ2, MARCHF6, HMGN1, SLC35E2A, EID2B, SYPL2, CLCN4, SPATA13, KCNG3, PGM3, CA13, ARHGEF6,
ERP44, SMAP1, GABRG2, CENPQ, CCNG2, RIPPLY2, SKAP2, CA8, CEP295, BRMS1L, MAP4, ALDH6A1, PCYT1B, ACTBL2, DSTYK, DUT, ISLR2, COL6A1, SUSD5, CDY1, CALML4, SLC12A5, NT5DC3, PPP3R1, UBE2R2,
SF3B3, SYTL5, PCDHB10, DNER, FGFR3, SNRPB2, STRA6, HNRNPH3, TREM1, HIP1, GRK3, NF2, MCEMP1, LDHA, PAFAH1B2, RAB32, NSD2, AQP2, TCF7, RGL4, SH3RF1, HNRNPDL, SLC35E3, PRKRIP1, ZXDC,
LGR6, RHOA, STAU1, ANKRD6, AGFG1, MTHFR, SLCO3A1, TRMT1L, PGF, PEAR1, CRTAP, NDUFA10, CYP26A1, ATAT1, CLIC2, PCDHGB6, POLR3K, IMP3, GSK3B, SLC39A14, PCBD2, ZNF236, PAIP2B, TOMM70, HS3ST5,
SAMD5, HUNK, B3GALNT2, CERK, RFK, NTRK2, MRPL19, LARS2, NEDD4, SPATA6L, APOL6, XCL1, STX2, BRWD1, RPRD2, NDFIP2, ZDBF2, PTAR1, SH3GLB1, PALM2AKAP2, ARTN, RRS1, PEX14, EPM2AIP1, CELSR1,
SNX29, FGD6, TTC28, FYB1, COX16, MBNL3, LHX8, MAPK4, CYCSP5, MAP3K8, JAM3, RAPGEF6, CHD9, TIPRL, FBXL3, UPF3B, GLRB, AP5M1, MESD, BAGE4, ARL13B, PLD1, HNRNPU, IRGQ, TIMM8A,
CYP19A1, RAP1GDS1, CBL, GATA2, RAB31, SYNRG, ZNF680, VASH2, SP3, GABRB3, KLHL15, INPP4A, CLSTN1, FKBP1A, PCDHGB7, ACBD5, MPRIP, PPP1R9A, KIAA0408, ITGA6, RASSF3, COG5, PDLIM5, B4GALT6, DCX,
DUSP5, HOXC10, LARP4B, BNC2, MAPK6, ZNF200, GOSR2, SPTLC2, NRK, ACBD7, GCH1, RAB36, UHRF2, VXN, PJA2, CMPK1, PLEKHG4B, FLRT2, DENND4A, KDM5B, ZNF567, CCPG1, BCL2, PCDHGA10, IL25,
NUDT11, ALKBH8, SLC36A3, LANCL1, FHIP2A, ZWINT, SEPTIN9, RGS18, VAMP7, SMU1, PLEKHB2, PTER, GMFB, BEX4, BRAP, MRS2, CUL4A, OTULINL, ARL1, ZNF746, ATXN1, POU3F2, IFNAR1, KNOP1, CLHC1,
HAUS5, NHLH1, LCA5, KCNB1, GIMAP1, WT1, MBD5, STYX, DNAJC30, ARHGAP26, ATP11B, OGFOD1, CLDN10, ADAMTS19, CSNK1D, FUT8, POP7, FREM1, ZDHHC21, IP6K1, H2BW2, CSNK1A1, ZNRF1, QSER1, GPD1L,
SRD5A1, PDS5A, PLIN1, PPM1E, PAN3, DYNLT1, SRD5A2, POFUT1, RPA1, RUNX1T1, PCDHGA9, GAGE1, SEPTIN2, RARB, PDK1, PPP1R15B, PDE11A, PLVAP, F2R, PKHD1, AFF4, DOK3, ABLIM1, TBX15, MAN1A2,
PDS5B, MAX, TCF4, PKP1, SNN, SYNPR, IGF1R, ASPH, OR7D2, SLC35D1, ZNF714, NKD1, SCN11A, CDON, CYP20A1, HIPK1, VCPIP1, PCDHGA8, PTPRK, ABCD2, SLC46A1, KSR1, C1QTNF7, NLE1, AFF2,
RELL1, NBPF15, SMIM43, MOB3B, USP9X, ZNF678, B3GALNT1, ZFP42, USB1, LSG1, SRGAP3, SREBF1, UGT2A1, RNGTT, RRH, ATG5, ZNF626, SOX4, BAGE3, TTC39C, BTN1A1, EFNA2, SORCS1, FPGT-TNNI3K, IPMK,
CCNY, DCC, EHD4, EEA1, NAA50, FASTKD5, TLK2, AEBP2, ARSK, SCOC, TMEM150C, USP47, TYW2, GRSF1, CEACAM5, TRPM8, SHANK3, LIAS, STK38L, KCNN3, EHHADH, CFL2, PCDHGA1, PIP4K2A, SEC62,
EPG5, TMPO, FNBP1L, HMCN1, FAM89A, COLEC12, KDELR2, POM121C, LATS2, TFEC, MEP1A, LIN28B, ZNF780B, ZNF793, PLSCR4, TMEM121B, TMEM144, ZNF117, ADARB2, BAGE2, DNM3, ASB4, MUL1, TLR6, GPR82,
ATP6V1E1, MOXD1, ARHGEF7, ATMIN, NEXMIF, CD55, VDAC1, PPARGC1B, KEAP1, GABRB2, FAM24B, USP4, PIGK, CHN2, RSL1D1, KHDRBS3, CD84, HDX, PHLDB2, TRAK1, CD5L, SSH2, SH3KBP1, HS6ST2, PHTF2,
SMG1, RNF24, EDA, PCCA, PBOV1, CTNNBIP1, FSCN1, ANKRD12, GIT2, L1CAM, ACADM, COQ9, LHFPL2, SMAD4, DTNA, MED21, CDC42BPA, STRN, TRAM1, CAMSAP2, MR1, FARSB, BCLAF1, CEACAM6, KBTBD2,
DORIP1, PGR, PAX6, MRPL22, APPBP2, ADARB1, PPIE, HOXC8, SH3BP2, TSPAN14, EEIG1, MEIOC, ABHD17C, MED4, VEZF1, RUFY2, PRC1, TMEM92, ZBTB21, MTMR3, ARSJ, ANO6, SRP72, API5, EPB41L5,
MYLK4, BTBD9, WDR5, ZNF43, MAF, CSRNP3, SLC6A15, CACNB2, GDI1, TTC33, NBPF11, WDR20, SPAST, WASF1, SLC24A1, GDAP2, SIRT5, FHL5, RAB7A, SRSF10, ST8SIA4, DLG2, LCOR, EEF2K, SPCS3,
HHAT, ADH4, CD300LG, KLHL12, MIGA1, MAP3K2, ATOSA, BTG1, HDAC11, MCMDC2, RAPGEF5, CRB2, RCOR3, DDIT4L, ELL, DCUN1D5, CBX3, FRMD6, ZNF528, CNTD1, MT-TP, RGPD6, RAI1, TMX1, AHRR,
KHNYN, BRWD3, CAMK2G, DAPK1, CBR4, LIMD1, PDE10A, TMEM200A, TTYH3, C3orf62, OPCML, SLC12A2, ENO2, MIA3, SERPINE1, EPPIN-WFDC6, SLCO4C1
